Organism: Homo sapiens
Source: Rat Genome Database disease ontology annotations
Evidence codes: IAGP association of genotype and phenotype

Genes annotated directly (4):
- SZT2 (SZT2 subunit of KICSTOR complex): IAGP from ClinVar PMID:23932106
- FGFR2 (fibroblast growth factor receptor 2): IAGP from ClinVar PMID:11781872
- DONSON (DNA replication fork stabilization factor DONSON): IAGP from ClinVar PMID:25741868
- ORC1 (origin recognition complex subunit 1): IAGP from ClinVar; IAGP from OMIM; IAGP from ClinVar PMID:21358631; 3 more

Disease: Meier-Gorlin syndrome 1
A Meier-Gorlin syndrome that has material basis in homozygous or compound heterozygous mutation in the ORC1 gene on chromosome 1p32.
Identifier: DOID:0080512
Synonyms: MGORS1; ORC1-related condition
Parent terms: is a autosomal recessive disease; is a Meier-Gorlin syndrome
